Organism: Bos taurus
Source: Gene Ontology annotations
Aspect: biological process
Evidence codes: IEA electronic annotation

Genes annotated directly (2):
- LEP (leptin): involved in, IEA
- SRRM3 (serine/arginine repetitive matrix 3): involved in, IEA

GO term: negative regulation of glucagon secretion
Any process that stops, prevents, or reduces the frequency, rate or extent of the regulated release of glucagon.
Identifier: GO:0070093
Synonyms: down regulation of glucagon secretion; down-regulation of glucagon secretion; downregulation of glucagon secretion
Parent terms: is a regulation of glucagon secretion; is a negative regulation of peptide hormone secretion
Regulates: negatively regulates glucagon secretion
